CRX (cone-rod homeobox)
Homo sapiens, ChEA3 tissue library, urinary

Content: genes co-expressed with the factor in samples of this tissue

Co-expressed genes (300):
BEND2, MORN3, ZBTB8B, ZNF556, HAMP, TMEM239, GFI1B, TSLIG3C, CTRC, ADGRD2, CA6, FAM221A, ZNF843, C5AR2, FCRL2, TERB1, RP11-570L14.1, IZUMO2, P2RX5-TAX1BP3, AL354828.1, DNAAF1, DNAJC5B, SLC19A4P, RP11-270M14.1, FCAR,
RP11-77H9.1, TLCD2, NLRP12, AC111200.2, PTGES3L, RP11-286N22.8, ZNF70, RPS6P20, RP11-586D19.1, MTND2P12, ZBTB25, WDR31, HOATZ, PSPN, DAND5, BCAS4, SLC36A3, C1orf167, ZNF382, OPRD1, ZBTB8A, CEACAM8, CFAP97D1, ZNF829, TBC1D27P,
ZNF674, LRRD1, AC105339.1, CTD-2521M24.4, SVOP, IARS2P1, RAD51D, CASP16P, ZNF716, MRPS17P1, AP006285.1, AP006285.2, SAG, CA5A, CCDC27, PRR23C, KLHL33, DRAXIN, STKLD1, RP11-266L9.1, CIBAR1P2, CDHR4, ASB18, PCDHA9, HMGB1P8,
CD300LG, ZNF793, RBM22P2, MS4A10, DNAAF6, CNBD2, SPP2, MPIG6B, OR7D2, NKAP, ZDHHC24, TCEANC2, FAM227A, PRR27, AP1M1, CSF2RA, CHST12, PMCHL1, GTF2IP11, AMD1P4, ZNF383, HINFP, FBXO48, LRTOMT, GPR12,
METTL21A, TAF8, PAAF1, BRDT, TRIM73, DMBT1L1, SLC5A5, KCNA7, FLJ42102, GABPB2, AP4S1, FRRS1L, ZNF713, RP11-809N15.3, ZNF169, MPLKIP, TRUB2, MTO1, C2orf81, ATP1B4, RP11-1016B18.1, EFCAB11, GOSR1, CTD-3006G17.2, USHBP1,
ABHD1, ZNF766, ZNF90P3, SPN, RP11-229P13.2, COX6B2, KIR3DX1, RP4-701O16.5, ZBTB3, SLC13A5, CTD-3105H18.14, GPR82, TMEM192, RP5-859M6.1, IL12RB1, CCDC38, OTUD6A, DZANK1, RP11-44F14.1, AACS, IL40, PRAM1, GRM6, IZUMO1, PSMD9,
DHODH, TBXA2R, CTB-134H23.3, RP13-130D24.1, RPS6KA5, CIMIP5, SPATA21, CYP2B7P, SPATA31C1, EIF3EP2, TRPC5, TSPAN10, TRAPPC2, LRRC36, CCL16, YWHAQP5, TCEANC, TCF23, UQCRHL, OR51E2, MTND1P10, STMND1, SV2C, RP11-307A17.2, SLC26A8,
RASGRP3, SLC24A4, PRSS40A, A1BG, RP5-961K14.2, PDILT, AL360294.1, RP3-499B10.3, ZNF483, CTC-539A10.7, AC016712.1, AKR1D1, AC074019.2, ELOCP33, PRXL2C, KRT42P, FAAP24, METTL2B, WFDC8, SH2D3A, RILPL1, HEMK1, DUSP28, MTND4P30, ATP6V0A2,
FBXL18, IRGQ, OPA3, GMEB1, ART3, PANO1, DFFB, PLA2G2C, ZNF445, CYB561A3, TMEM68, TMEM266, NPFFR1, RP11-820K3.3, SPRED3, SLC35E3, SSTR2, C17orf75, IDO2, COL20A1, RSPH10B2, ST3GAL2, XPNPEP3, CIROZ, BCL2L14,
CLVS1, LETM2, ARHGAP42P4, RP11-483G21.3, AGO3, ZNF891, LAT2, TSSC2, RPP14, GEMIN6, DNAL1, RILPL2, ARL11, C1orf141, TLCD3B, PABIR3, MDS2, FAM177A1, ZNF557, DRC8, ZC3H12D, ATCAY, AP5S1, SPRYD4, C9orf85,
ZNF774, TRIM72, C3orf62, ZNF639, DAPK2, SCAND2P, ZIM3, ORAI2, SLC27A5, SWSAP1, NME6, COX18, NOS2P3, BNIP3P28, FAM131A, KCTD19, GATD1, AC005176.2, TYW5, RP11-648O15.1, RP1-34L19.1, RP11-444E17.6, NSRP1, IHO1, ZNF431,
DMC1, RP11-266I3.1, ZNF273, DNAH2, NIM1K, CFAP107, CABP4, AC083899.1, SEPTIN14, MTPAP, ISLR2, CHST6, PADI4, KCNJ14, P2RX4, LY9, STRC, NANOGP1, PCSK7, FLT3LG, ORC4, PCBD2, MOGAT3, CACNG8, GPN2
